Organism: Caenorhabditis elegans
Source: WormBase anatomy annotations

Genes expressed here (5):
- nhr-2 (Nuclear hormone receptor family member nhr-2): uncertain, WBPaper00002779
- egl-18 (Putative transcription factor egl-18): WBPaper00004833
- elt-6 (Transcription factor elt-6): WBPaper00004833
- ten-1 (EGF-like domain-containing protein;Teneurin-1;Tox-GHH domain-containing protein): WBPaper00025239
- hcp-3 (Histone H3-like centromeric protein hcp-3): uncertain, WBPaper00005281

Genes expressed here: WBPaper00040986 (8):
attf-4, cnd-1, eef-1A.1, myrf-2, nhr-49, pha-4, unc-130, zip-8

Structure: ABprpapppp
embryonic cell
Identifier: WBbt:0006658
Parent terms: is a embryonic cell
